Organism: Homo sapiens
Source: Harmonizome dataset Pathway Commons Protein-Protein Interactions
Set type: interacting protein
Association: protein-protein associations from low-throughput or high-throughput protein-protein interaction data
Measurement: association by data aggregation

Genes (8):
BMP3, TGFB1, GDF11, BMP2, BMP4, MSTN, BMP8B, CSNK2B

Gene list: WFIKKN1
WAP, follistatin/kazal, immunoglobulin, kunitz and netrin domain containing 1. This gene encodes a secreted multidomain protein consisting of a signal peptide, a WAP domain, a follistatin domain, an immunoglobulin domain, two tandem Kunitz domains, and an NTR domain. These domains have been implicated frequently in inhibition of various types of proteases, suggesting that the encoded protein may be a multivalent protease inhibitor and may control the action of multiple types of serine proteases as well as metalloproteinases. [provided by RefSeq, Jul 2008] (NCBI Entrez Gene Database, 117166)
Link: http://www.ncbi.nlm.nih.gov/gene/117166
